X-linked agammaglobulinemia
Xenopus tropicalis, Alliance of Genome Resources disease annotations

An agammaglobulinemia that is that has material basis in a mutation in the Bruton's tyrosine kinase (BTK) gene on the X chromosome resulting in X-linked agammaglobulinemia type 1, which is an immunodeficiency characterized by the failure to produce mature B lymphocytes, and associated with a failure of Ig heavy chain rearrangement.

Identifier: DOID:14179
Synonyms: agammaglobulinemia, Bruton tyrosine kinase; agammaglobulinemia, BTK; AGAMMAGLOBULINEMIA, X-LINKED, TYPE 1; Agammaglobulinemia, X-Linked, Type I; AGMX1; Bruton's agammaglobulinaemia
Parent terms: is a X-linked recessive disease; is a agammaglobulinemia
Child terms with annotated genes: immunodeficiency 61 (1)
Evidence codes: IEA electronic annotation

Associated genes (2):
- btk (Bruton tyrosine kinase): implicated via orthology, IEA based on BTK (Hsa); IEA based on BTK (Hsa), Btk (Mmu)
- pik3r1 (phosphoinositide-3-kinase regulatory subunit 1): implicated via orthology, IEA based on Pik3r1 (Mmu)

Further genes annotated to more specific terms (1):
- sh3kbp1 (SH3-domain kinase binding protein 1)
